microRNA set: RDH16
Species: Homo sapiens
Database: miEAA, NPInter mature

microRNAs (14):
hsa-miR-1197, hsa-miR-1260b, hsa-miR-133a-3p, hsa-miR-133b, hsa-miR-218-1-3p, hsa-miR-218-2-3p, hsa-miR-2278, hsa-miR-26b-3p, hsa-miR-3123, hsa-miR-4314, hsa-miR-520a-3p, hsa-miR-525-3p, hsa-miR-544b, hsa-miR-665
